Organism: Homo sapiens
Source: Harmonizome dataset MiRTarBase microRNA Targets
Set type: microRNA
Association: target gene-microRNA associations from low-throughput or high-throughput microRNA targeting studies
Measurement: association by data aggregation

Genes (429):
ACIN1, ACTR2, ADAR, ADARB1, AGO1, AKAP11, ANAPC5, ANKFY1, ANKRD29, ANKRD52, AP1AR, AP1G1, AP2A2, APBB2, APLP2, ARCN1, ARHGAP1, ARHGAP12, ARHGAP32, ARID4B, ARIH2, ARL1, ARL9, ARPC2, ARSJ,
ASB1, ASF1A, ATP5F1B, ATP6V1G2-DDX39B, ATXN1, B2M, BAG2, BAZ2A, BIRC5, BMPR2, BNIP2, BTBD10, BTG3, C18orf32, C3orf38, C5orf22, C6orf62, CALCOCO2, CAP1, CAPRIN2, CAV2, CBX3, CCDC47, CCDC88C, CCND1,
CCNG2, CCT8, CD164, CD46, CDC16, CDC37L1, CDHR1, CDKN1A, CERS2, CLN8, CNOT12, CNOT4, COQ2, CPPED1, CREBRF, CRELD2, CRY2, CSNK1G1, CTC1, DAPK3, DCAF8, DCTN1, DCTN4, DCTN6, DDX39B,
DDX46, DDX5, DMAC2, DMKN, DNMT3B, DPP8, DSTYK, DUSP8, DVL3, DYRK2, DZIP3, E2F1, EAPP, EEF1A1, EFCAB14, EGLN3, EGR2, EIF4G2, ELAC2, ELAVL1, EPHA4, EPHA7, ERLIN2, EZH1, EZH2,
F3, FAH, FAM3C, FASN, FBXL3, FBXL5, FCHO2, FEM1C, FIGNL1, FKBP7, FMNL2, FOXJ3, FOXRED2, FRS2, FYCO1, GAPDH, GARS1, GLI3, GNA12, GNB4, GPATCH2, GPN3, GPR137C, GPS1, GRAMD1A,
GRB2, GRID2IP, GRSF1, H1-0, H2AC25, H3C15, H3C2, H4C15, HARS1, HAUS8, HCCS, HDDC2, HDGF, HEG1, HERPUD1, HK1, HNRNPM, HOOK1, HPS1, HUWE1, IBA57, ICAM4, ICMT, IGF2, IKZF4,
IP6K1, IPO5, IRF1, ITGB8, ITPA, JUN, KAT2B, KATNAL1, KDM3B, KIAA1191, KIFBP, KLB, KLF11, KLF9, KLHDC2, KLHL28, KMT2D, KMT5B, KPNA2, LAPTM4B, LATS2, LDLR, LHFPL2, LIMA1, LIX1L,
LNPK, LOXL1, LRP3, LRRC58, LUZP1, LYST, MAD2L1, MAN1C1, MAP3K13, MAP3K4, MAP7, MAPK9, MAPRE3, MARK2, MCM5, MED12L, MED13L, MED21, MFN2, MICALL1, MIDN, MIMS1, MLLT6, MOB1A, MPG,
MSANTD4, MT-ATP6, MTPAP, MTSS2, MYLIP, MYO19, MYO1E, MYO9B, MZT1, N4BP1, NAA30, NACC2, NBEAL2, NBPF15, NDEL1, NFIB, NHLRC3, NIBAN1, NIN, NOB1, NONO, NPEPPS, NPM1, NR2C2AP, NR4A1,
NTHL1, NUAK1, NUBP1, NUFIP2, NUP107, NUP153, NUP188, NUP205, NUP58, OSR1, OTUD4, PAPOLA, PBRM1, PBX3, PBXIP1, PCID2, PDE3B, PDRG1, PDZD11, PFAS, PGAM1, PGM2L1, PGP, PHAF1, PHC3,
PHF10, PHLPP2, PI4KA, PIK3R2, PKD2, PLEKHA1, POGK, POLE, POLR2A, PPAN, PPM1H, PPP1R15B, PPP6R2, PPTC7, PRKACB, PRKCI, PRPF8, PRRG1, PRUNE2, PSMD11, PSMD4, PTEN, PTGR3, PTPN4, PURA,
PXYLP1, PYGL, RAB11FIP1, RAB5B, RAB8B, RB1, RBBP7, RBM23, REEP3, REV3L, RFC3, RHEBL1, RIF1, RMDN3, RMND5B, RND3, RNF145, RNF220, RNF34, RNF44, RPA2, RPL27, RPL30, RPL7A, RPL9,
RPS6KA5, RRAS2, RRN3, RSRP1, RUNX3, RYBP, SAMD12, SAMD4B, SAMD8, SEC16A, SEC23A, SEC23IP, SERTAD2, SET, SFXN5, SGMS1, SGTB, SH3BP4, SH3GLB1, SH3PXD2A, SLC19A1, SLC29A2, SLC5A3, SLC9A6, SMAD4,
SMG6, SMG7, SNAPIN, SND1, SOWAHC, SPATA2, SPOPL, SPRED1, SPTBN1, SRPK1, SRSF2, STAT3, STC2, STK11, STX16, STYX, SUCO, SYBU, TAF4, TAF6, TAF8, TAX1BP1, TBC1D20, TBCC, TELO2,
TENT4A, TGFBR2, TLCD3A, TLE3, TMEM100, TMEM127, TMEM168, TMX3, TNFRSF21, TOLLIP, TP53INP1, TRAK1, TRAM1, TRIM65, TRIM8, TRIP10, TRPC4AP, TSG101, TSN, TUSC2, TUT1, TYSND1, TYW5, UBAP2L, UBE2J1,
UBE2L3, UBE2M, UBE2O, UBE3B, UBN1, UBR1, UBR5, UBXN2A, UNC45A, UPF1, UQCRC1, USP21, VAMP7, VAT1, VEGFA, VLDLR, VMA21, WAC, WDR1, WDR26, WDR33, WIZ, XBP1, XYLT2, YOD1,
YTHDC1, YWHAQ, YY1, ZBTB21, ZBTB3, ZBTB33, ZBTB41, ZBTB7A, ZC3H12C, ZC3H7A, ZCCHC14, ZFP91, ZIC2, ZIC5, ZMIZ1, ZNF143, ZNF148, ZNF180, ZNF202, ZNF217, ZNF264, ZNF384, ZNF417, ZNF706, ZNF76,
ZNF805, ZNF813, ZNFX1, ZSWIM1

Gene set: hsa-miR-93-5p
Link: http://mirtarbase.mbc.nctu.edu.tw/php/detail.php?mirtid=MIRT000021
